Cdc42se2
Mus musculus, miEAA, miRTarBase mature

microRNAs (6):
- mmu-miR-136-5p
- mmu-miR-17-5p
- mmu-miR-291a-5p
- mmu-miR-291b-5p
- mmu-miR-34b-5p
- mmu-miR-362-5p
